Organism: Mus musculus
Source: Alliance of Genome Resources disease annotations
Evidence codes: IEA electronic annotation

Associated genes (1):
- Cfap221 (cilia and flagella associated protein 221): implicated via orthology, IEA based on CFAP221 (Hsa)

Disease: primary ciliary dyskinesia 55
A primary ciliary dyskinesia characterized by impairment of the function of the motile cilia of the airways, resulting in chronic respiratory tract infections and has material basis in homozygous or compound heterozygous mutation in the CFAP221 gene on chromosome 2q14.
Identifier: DOID:0061226
Synonyms: azoospermia, obstructive, and chronic sinopulmonary infections; Azoospermia sinopulmonary infections; Azoospermia-sinopulmonary infections syndrome; Barry-Perkins-Young syndrome; CILD55; sinusitis-infertility syndrome
Parent terms: is a autosomal recessive disease; is a oligospermia; is a Respiratory Tract Infections; is a primary ciliary dyskinesia
